# absent limb buds

Organism: Mus musculus
Source: Mouse Genome Informatics, Mammalian Phenotype annotations of single-gene genotypes

missing the mesenchymal outgrowth on the lateral trunk of the embryo that develops into the limbs

Genes whose perturbation gives this phenotype (7):
- Elp1 (elongator complex protein 1): Elp1<Gt(BGB184)Byg>/Elp1<Gt(BGB184)Byg> PMID:19015235
- Fgf10 (fibroblast growth factor 10): Fgf10<tm1Wss>/Fgf10<tm1Wss> PMID:9784490; Fgf10<ptls>/Fgf10<ptls> PMID:21559415
- Fgfr1 (fibroblast growth factor receptor 1): Fgfr1<tm1Led>/Fgfr1<tm1Led> PMID:8001823
- Fgfr2 (fibroblast growth factor receptor 2): Fgfr2<tm1Cxd>/Fgfr2<tm1Cxd> PMID:9435295; Fgfr2<tm1.1Dor>/Fgfr2<tm1.1Dor> PMID:12756187
- Fn1 (fibronectin 1): Fn1<tm2.1Ref>/Fn1<tm2.1Ref> PMID:17591922
- Hacd2 (3-hydroxyacyl-CoA dehydratase 2): Hacd2<tm1b(EUCOMM)Hmgu>/Hacd2<tm1b(EUCOMM)Hmgu> PMID:36693621
- Hus1 (HUS1 checkpoint clamp component): Hus1<tm1Led>/Hus1<tm1Led> PMID:10921903

Further genes annotated to more specific terms (6):
- Aldh1a2 (aldehyde dehydrogenase family 1, subfamily A2)
- Cpox (coproporphyrinogen oxidase)
- Mecom (MDS1 and EVI1 complex locus)
- Rbl2 (RB transcriptional corepressor like 2)
- Sirt1 (sirtuin 1)
- T (brachyury, T-box transcription factor T)

Identifier: MP:0004573
Parent terms: is a abnormal limb bud morphology
Child terms with annotated genes: absent forelimb buds (3); absent hindlimb buds (5)
